Organism: Homo sapiens
Source: Enrichr library Rummagene signatures
Set type: gene sets mined from supplementary tables of open-access papers
Resource: https://rummagene.com/

Labelled up (1751):
ZGLP1 BCL7C ADAMTSL3 CTDSP1 ARHGEF37 WFS1 PRRG2 ZNF423 IRAK1 SPEN PRKD2 TEX261 APPL2 CNOT6 LLGL2 FOXJ1 TREX1 POLR3H SHTN1 UCK1 VEZF1 STX2 SMIM3 RFNG ANP32B
SCUBE3 STK38 ATP11C PTAFR N4BP2 MSI1 ABO DIAPH3 RNF220 TAX1BP3 FBXL18 ARHGEF10L UHRF1 PDPN HBP1 ZFP41 DAXX REST AQP6 IKBIP KIF5C ARHGAP22 SWAP70 MAPKAPK2 SIRT2
HIPK1 CMC4 DPP9 PERM1 OR2A7 BRD7 ZNF704 SASH1 MID1IP1 AIF1L AGFG2 TCF7L1 PARVG MTG1 CENPB CHD4 SLC43A3 CERS2 TMEM100 LDHAL6A ARHGAP10 MAP7 MT2A DLC1 SELPLG
LRCH4 ZHX2 SPAG9 COBL GNG7 NCKAP5 CD22 EFCAB14 CHST14 ATXN1L VAMP3 MAFK DTX1 TJP1 MT1X IFIT2 RIN3 COL27A1 TCEA3 NRIP2 SNRNP48 DST TFEB LIPE MTF1
TLCD2 DNAH17 HARBI1 FRAT2 NUTM2G MECOM KIF5B GIMAP6 SERHL2 CEP104 NCOA5 ZCCHC24 CXCR1 FAM181B GTF2H2 PLCE1 PLD5 PPP1R3G AZGP1 PLEKHA7 FAM53B BNIPL FGFR1 NEK7 SIX2
ADORA3 SMOC1 ADCYAP1R1 RXRA POFUT4 RAI14 SP100 TAF6L MAN2B1 TMEM119 TIMELESS IPO8 HOMER3 ZSWIM7 H2AB3 ZHX1 NFATC4 CLIP1 SLC52A3 TBX15 MRGPRF LGALS9C KCNJ2 CMTM3 CFHR1
CLDN3 ZEB2 KIF13B SGCB TLN1 ZNF219 PAWR ITPRIP PACSIN3 PHGDH FBLN1 GJC1 SLC6A12 FOXO4 CCP110 NKD1 ITGB5 GTF2H2C RNPEPL1 ITGB1 CEP89 KEAP1 CARD9 PLCB3 GHRHR
LRRC3 TBC1D2B HNRNPH3 ITPRIPL2 DMPK DDIT4 MAK PLEKHB1 ZNF592 MOB3B ENOX2 BBX H2AC4 TRARG1 POU3F2 SLC6A16 RASSF1 ATG4C SYDE1 USP54 IKZF2 MS4A14 CLDND1 ERBB3 HNRNPF
RORA LY6G5C TIE1 CPSF2 HMGXB4 ISG20 DHFR2 IQGAP1 PALD1 BIK RGS5 WEE1 ACSS1 SEPHS1 PRKY VASH1 BCAT2 CAPN13 SIM2 CTCF AMER2 FOXO6 TMEM63A ENO3 MTFP1
SFTPC DLG5 BNIP2 USP40 ZIC2 NEXN UBAC1 CRTAP RAP1A CYB561A3 MAPKAP1 TOB2 PAXIP1 SAMD1 ID4 TP53INP1 HIF3A OLAH PEX2 STARD10 TK2 PLXND1 FAM53A SPATA13 ITPRID2
RBM6 ZNF607 EFEMP2 UBALD2 SS18 WIZ MYO10 CSK SPOUT1 SGK1 FNDC11 SERPINA5 IFNA4 DHCR7 TJP3 ITGA5 RASAL3 FABP7 SLC6A4 DAP STON1-GTF2A1L FZD7 CYSTM1 LEAP2 SLCO1A2
PDE11A ROM1 PCGF2 LYAR PPP2R3B CD34 AFF1 CERS4 UBXN7 GOLGA4 ALOX12 TMEM132A ZAP70 VEGFB BCL2 COG8 NBEAL2 PPM1N SPG21 TMEM129 IFNA2 GPT KAT6A ARHGAP11A DYNC1LI2
ZDHHC24 LPIN3 NUP210L PECAM1 RANBP3L ZBTB14 ZBTB7B ADRA2C JPH2 NADK PPP1R16A ZNF579 TNS3 DOK3 ZBTB1 DOCK6 PPP4R2 BRI3 C1QTNF5 SLC35G4 KLF3 SGCZ SMARCD2 VASP ACTL6A
MED11 TAP1 DIPK2B CTDSP2 PYROXD2 PSTPIP1 SOX2 GBP1 GAB4 CPNE2 KIAA1958 AR CABP4 SLC25A30 DLG1 MAP4K1 PPFIA1 TMCC3 NIBAN2 POLR2H PLCXD1 ELOVL1 FZD8 GLI1 RFTN2
PLTP ZNF652 PPP1CC ZNF768 UIMC1 SLC15A3 IL15RA WNT6 SLC4A11 EYA2 ZNF787 INTS13 ASCL1 SCRIB GIGYF2 DDR1 KIAA1755 IFNA17 GGTLC2 TNFRSF10B EGFL8 ADGRG1 LBX2 WDR59 SMC1A
PREX1 SLC6A8 S100A6 MTMR10 HIP1 PARP10 MT-CO3 SAFB2 H2BC11 TBC1D14 NSL1 KRCC1 SERHL RALBP1 ANXA3 EGLN1 PRG4 PGF EVI2B FOXD4L3 SLC7A7 KDSR ADA BCL2L11 POMT2
ACBD5 SEC22C KMT5A SRARP DIO1 CHST3 ZNF664 RASA4 SMTN TNFAIP8 LCAT F2RL3 NFATC2 GNA11 RARG RFX2 CTXND1 XKR8 CDR2L KCNQ1 AK4P3 L1TD1 UBE2J2 ZBTB12 SLCO4A1
ABCA8 PEDS1-UBE2V1 PKP4 KCNJ10 PCDHB10 FOXD1 RAB3IL1 APOBEC3H TRIP4 MSX1 ANAPC16 ETV4 CCDC69 SIGLEC5 PCED1A DIO2 CALCOCO2 JUND DYNC2I2 SNAP23 CTNS ABCA6 SCX OLIG1 HIPK2
ADIPOR2 LRRC8A SCAMP4 LDLRAD3 VAV3 KLHL5 ZNF322 WWTR1 PABPC1L FKBP10 NWD1 HSPA2 FGFBP3 EFNA4 GSDMD FLT4 SHC4 RAB9A PYGM MTA1 ZIC3 FCHSD2 SLC25A39 ESPNL KIF5A
IGF2 SIRT7 STOX1 HNRNPM FOXD2 PRX KRI1 RABEP2 H2AB1 ROCK1 SGO1 PRKG1 CBS MT-ND1 TSEN54 ZSWIM9 ZNF438 GLRA1 RBM4B CSRP1 H2BC5 PAK4 RAMP1 ANXA9 BCAM
NFKBIB SERTAD3 ZFAND4 CYP1A1 MYD88 ABHD15 CHST6 EFNB1 METTL25B RGS9BP SLC6A9 DDX23 CTF1 LAMP2 ZHX3 CLEC18B TAPT1 OAS1 BCAN GNA12 SLC41A1 EVA1B MAP4K5 GGT1 SIGLEC1
GJA1 HYI FOXD4L6 P2RY2 SASH3 MED13L TCP11L2 MT-ND5 DDAH2 CDK18 NIPBL CARHSP1 CD180 PLIN4 TEKT2 SH2B2 ADAMTSL5 SUFU FHL5 NADSYN1 PDE9A GPER1 NUP188 CSF1 CDH26
CSPP1 ANXA5 WHRN ZFP36L1 RXRG KAT6B UPF3A PHF10 MLANA RHOG DFFA SNRNP35 PCSK6 FLT1 SLC4A2 METTL25 HEATR5A RIMKLB NR2E1 RBM38 PLEKHO2 CERS1 DCAF7 ITGA8 ZNF853
PIGV CDH19 PADI2 DNAJC28 SYTL1 PHF19 NKX6-2 SMARCC1 CALD1 SLC22A14 CCN4 NMUR2 SEMA3F PEDS1 RBM4 MFNG GPSM3 PPP1R18 APOBEC3F MDM2 APBB2 SPTSSA SNPH PPP1R1A GNG12
ACAN GAB2 ADRA2B SFXN5 ANXA2R PIAS4 FOXD4L5 RBL1 RIN2 MOB3C SYK SELENON YBX1 ENTR1 FSTL3 ZMYND8 AKNAD1 CLK3 SPTBN5 SESN3 ZNF385A NR2F1 GCK PURA PSPN
LIX1L SRRT MTUS1 HMG20B SLC35G3 RBPMS2 CDA CHST9 SPN COL5A3 PROB1 GRTP1 EPHB4 SLC38A2 VSTM4 CSPG4 MOB1A SMAD2 HCAR1 TDRD12 TNFRSF10D STAG1 MOB3A ZBTB7A SIX1
NRG2 CTRB1 G3BP1 SIRAL1 KCNMB3 MT-ND4L PAK2 PIGM ARHGEF5 ARL6IP6 ARID3A RUFY1 LMTK1 LYG1 PDE1C CRB2 RHBDL2 USE1 CDC42BPG GPM6B SLC38A12 MYO1F UNC5B LRP4 UNG
CAB39L PIGP FNDC3B CLDN7 ARHGAP21 FOXD4L4 BIRC5 DISC1 MGARP IFNA8 SLC25A20 TCEANC AEN OR2B11 CHST5 ZFP82 TMEM139 STAG2 FGD5 VHL BCL9L ZNF582 ZNHIT6 TOR4A OXSR1
ZNF605 EDA2R NOTCH4 NFIB TUBB1 GPRC5B RGL2 ANKRD9 APOBEC3D GTF2H2C_2 ITPKB DCXR POLDIP3 DTYMK MEX3C PSAT1 CAVIN1 P2RY13 TSLP NKX6-1 SOCS4 TIMMDC1 WDR81 GAPT GCNT2
PPIC TRAF7 SP1 HPSE2 GEM KCTD14 GALM BAZ1A MT-ND3 WNK1 MAP7D3 PALM3 FZD2 KLF2 LRRC1 SSC5D HIBCH LYPD1 TPM2 PTH1R USP21 TTYH2 DOCK1 TMUB1 GLTP
NUTM2D GGTLC3 LARP7 SKA2 IRAK3 NFKBIA MAPKAPK3 PSD2 SLC35G5 MFRP SERPINB6 LLGL1 ARHGEF26 SAP25 PKN3 SYNC PSPH PAIP2B ARL5A FBXW4 NINL IFIH1 RGS19 AVEN WDR5B
DENND11 ZMYND10 PPP4R3A ODAD3 RFX1 ZBTB40 MAP3K1 PTPN11 AIFM3 FOXM1 GLI3 HSPA12B KCNK6 H2AB2 ADAM33 PRICKLE3 FBXO2 OTULIN MRPS5 COL11A1 TCIRG1 MORC4 METTL4 LZIC RIPOR3
PARVA GRAP TBC1D8B GIMAP4 MGA ERCC8 PNRC1 NTN1 PPFIBP2 RTKN PIRT ANO6 ECI1 IGDCC3 MYBPC1 NHERF2 TAFA5 PPP1R14B ZNF532 SHROOM4 PHETA2 NTAN1 VANGL2 MVB12A GGT2P
ELF1 SOX21 PDE4DIP GGT3P HOOK2 LATS2 KIF26A EHMT1 DNAJC1 TNFRSF10C TMEM120A FGFRL1 ASXL2 LOXL1 SIGLECL1 TMEM255B CRK FEM1A HPN CLEC18C TMEM140 TOP1MT ZCCHC8 PLEKHF1 NFYA
PELI2 MFGE8 RASSF2 LTBR CATIP PIK3R6 CXXC1 CRYBG3 ALAD MCRIP2 PIEZO2 CDC42EP4 PARP1 RADIL PIP4K2A NYNRIN COL6A2 KCNJ16 HPR ZFHX3 CCDC97 ELN ZNF580 TMEM150A PDZD2
CTRB2 TARDBP SLC35E1 CLDN15 IBA57 PAXX SLC12A3 MFAP4 REP15 CDKN2C FYN MMS22L THSD1 ARHGAP31 ARID3B TMEM80 FANCE FOXD4L1 MDGA1 DBI SAMD4A RUNX3 TSSK4 MINDY1 FOXF2
CCDC160 ZNF511 CCDC102A IGF1R GUCD1 NFATC3 NDUFAF8 DOK1 FBXL4 LHPP WTIP MXI1 CGNL1 DPYD CALHM6 PHF21A RGCC SLC22A13 RELA NCF1 HP PRPF38B USF2 ABCC6 PHF8
TMEM273 MTSS2 LRP2 LGALS9 FOXD4 FANCC OTOS SLC5A3 ABHD17B DLL4 ALOX15B SNTA1 TMC6 TNS1 INTS12 TNFRSF10A MYO1C ARHGAP29 GPR108 CDKN1C RINL TSHR SLC18B1 LRRC32 SYNJ2
TMEM156 IRX3 CPQ CDK11B TACC3 TLR7 GAS2L1 NANOS1 SLC44A1 TBC1D12 THADA TSPAN12 ERVFRD-1 SLC5A11 CAPN15 NFIC TMPRSS5 PRELP ORAI1 KNOP1 CXCR4 GIT1 MCM7 TNRC6B CAPN2
SLC25A53 SMOX DNHD1 IP6K3 MITD1 PCDHB9 GZMM NAPSA RPL14 YIPF4 GABRR2 MEX3D MUC1 CD84 TMC8 ANPEP PTP4A2 GRAMD1C DDB2 CCDC17 ERMN SLC35G6 RNF216 TMEM204 ZBTB16
CXCR2 MAPRE1 SPTLC2 SLC25A48 NR0B1 FGF1 CPT1B TBX3 ZNF722 GSPT1 PTPN21 MT-CO2 ZBTB20 ACP5 PRRG4 FREY1 TNIP2 GNA13 BMP7 TTLL9 PLCG1 RFC1 SOWAHD FRMD4B SOX8
BEST2 CEP350 SYNCRIP EPB41L2 BDH2 FGFR4 STXBP4 PLCD3 FNBP1 SFT2D2 PARD3B IFNA7 OR7C1 METAP2 ISYNA1 NME6 SLC26A6 SLC4A7 ZBTB47 SPR THOC6 AKAP3 GOLPH3 MTCL2 H2AZ2
VAT1 MGAT1 CAVIN4 RAPGEF3 SLC25A18 ZNF467 NFATC1 UNC119B BMPR1A ST6GALNAC3 IRF2BP2 TBL1Y KIF19 KHNYN F10 GDF11 TMEM45B SMG5 TBXA2R SLC51B CTBP2 FIZ1 WWC1 SNX6 RDX
FOXF1 LEF1 PINLYP HEXIM1 NEDD4 SYTL4 ACSM1 TCF4 SLC39A11 DOCK5 GPIHBP1 ECE1 SIPA1 ZNF740 APOBEC3B TBX6 KRT19 CLMN CLEC18A LCOR ZNF143 TGIF2 S1PR5 HDGF FAM89A
SETD1A ALDH4A1 SLC12A7 RGMA FGD6 URI1 DNAJC21 MYH3 CDK11A ABCC2 TRIP10 C1QTNF3 ADAMTS7 CASKIN2 ZC3H12C APLN IFT140 TRIM62 AK4 PHYHD1 RNASE6 WWC2 MGLL ABL1 VGLL3
FAAP20 PIEZO1 IL17RB TRDN SLC7A2 NR1H3 PLOD3 KIF1C GNRH1 GSN FCGRT IKBKB ZIC5 OR7C2 PLIN3 GATA2 OLFM2 QKI TTLL11 FBXO17 ZNF358 ADGRA3 SLTM HSPB2 ZNF488
GAREM2 ZNF32 CHRAC1 NCKAP5L CDK6 NANOS2 POPDC1 TGFB1I1 GIPC3 CD37 FAM151A HEPH S1PR1 SYNM OR2A4 SNX33 PGPEP1 ZNF444 GPC4 TCF15 CENPM BRD3 EBF1 FRYL EEF1D
FAM222A P2RY14 SYNGR2 ZNF24 AJUBA RRP8 CEMIP2 COPZ2 DVL1P1 ST18 DENND2A PLEKHM2 RASEF MT-CO1 ARHGEF6 SWSAP1 STON1 NOTCH3 MUTYH TNIP1 HEY2 NDRG1 ZNF395 EMP2 ZBTB38
EFHD1 LRR1 GAB1 PPM1D IFNA16 SIGLEC14 INSR MAP4K4 SLC19A3 RSBN1 FYCO1 CEL JUP CATSPERG ATP10D ARHGAP17 SALL2 CNTF PLD1 USP47 ILK MAP3K20 AATF DAAM2 BGN
NME4 MT-ND4 ANKRD40 MAP3K11 CHDH TEAD2 IFNA5 BPTF LCN6 GJC2 MYBL1 TBL1X CLCA4 KPTN NRN1L JADE3 MXD4 LPAR1 PRKCH CREBBP NOTCH1 TRIM41 NT5DC2 CYTL1 ERGIC1
SH2D6 TMCC2 KLHL17 SERPINF2 GPSM2 PKN1 SALL1 OR7A17 SIRT1 FAABTP RNF135 GPR82 GALNT6 TMEM9B PHETA1 TPD52L1 MVB12B ADAM10 IVNS1ABP MED12 CENPO GRM6 MAFF IFNA13 PLXNB1
ZFP91 CNKSR3 HYAL1 IHO1 PACS2 TSPO TF DRC8 OLFML1 S100A4 KANK1 CHD1 SH3BP4 PLEKHA4 SPACA6 CUEDC1 MLLT6 UPB1 NHSL1 NFIA IRF2 HIGD1B FOXC2 APOD FXYD5
DENND5A TMX1 SLFN13 LTBP3 PROX1 FAM107B PTGDR2 SNX27 NES FAM167B USP24 CA2 DHFR CC2D1B GGTLC1 GKAP1 CHD9 MSL2 MRPS6 CARD6 WSCD1 PXDC1 ITGA10 SORBS3 HSD11B2
CFD GRAPL LSMEM1 SH2D7 FA2H ZBTB5 OLIG2 ARRDC2 DEK HP1BP3 TPRA1 SGMS1 DSE TEX48 MYO9B PHLPP1 TINAGL1 NR2F2 ZNF506 BACH1 TRIM8 TLE4 QDPR TMEM150B MT-ATP8
DNAAF3 ZNF735 GAS1 EZR ERBIN PXN GIMAP5 FOXN2 ZSCAN29 TJAP1 SHKBP1 PATL1 MYO1D BAZ1B SYS1 DPF2 FAM124A CBFB FAM43B SLC39A12 HEXD VCAN PLOD2 MSRB3 NAGS
HSD17B1 DIO3 SMO C1QL2 EMP3 NAGLU PIDD1 ZBED3 GPAM G0S2 PAN2 EEF2K EDC3 MIF4GD CCDC88B MYO1E IL27RA SMG9 PSD4 CHD7 CSNK1G2 LRP5 FKBP5 TJP2 CD151
HSPB9 RENBP MTHFD2L SGPL1 STK4 PPP1R3C PURG IFNA21 PNISR LGALS9B SOX10 NSMF SLFN11 FBL PDLIM4 LRRC58 TGIF1 ABCD1 SHROOM1 WDR64 COLGALT1 TMEM219 IRAK2 CEP112 FAM111A
WAPL SYNE2 KTN1 TADA3 GLUL NCF1C TLCD5 KIF13A PRKD1 GBP3 TAL1 HELZ2 NFKB1 APOBEC3G TBX18 HEATR4 CLASRP KLKB1 UCKL1 GAS2L3 CTDNEP1 FAM131C NFE2 SOX13 GBP2
KLF15 PERP RARRES2 MACF1 GJA4 ANLN SLC19A1 CASC3 UPF2 PRDM16 POGK PNPT1 IL17RC TCAP NFAM1 NME8 ITGA11 EBF4 DNAH11 SLC16A4 SCD GTF2IRD2B RND2 POLA1 DPF3
ZNF679 TNS2 NIBAN3 LOXL3 LIME1 WNK4 LHX2 ATOH8 MBD3 KCTD11 CREBL2 RASGRP3 TRIOBP HSD17B7 PLXDC2 NINJ1 FLCN RRAS KANK2 TXLNA MMP19 CARD10 HS1BP3 RHOJ ERMAP
BOK MAPK7 NPRL3 WDFY2 ABTB2 CLIP2 SLC39A1 SLC43A1 SLCO3A1 TFAP2C B4GALNT4 MPST MT-ATP6 HHIPL1 LZTS2 LIPH KIAA0930 H2AC8 PARD3 HMGN5 GYPC WDR76 ARAP1 RAB29 TRIM21
RASSF8 NPC1 CLK1 LHFPL2 MYORG NEBL NACC2 DDIT4L TCF3 PSKH1 N4BP1 ATF1 HIP1R TAF4 UGT8 NXN AHNAK SOX6 ZNF609 ELK3 SOX12 BTBD7 MAML2 ZNF486 ZSWIM1
ASCC1 RAB3IP DIP2B AUP1 B4GALT2 FZD9 UBTD1 FGR RNF24 EVC2 HSBP1L1 KAT2B TFAP2A UNC93B1 HES6 LRRC63 COL8A2 ZBTB34 HAGHL WFDC1 SREK1 TTC23 NCMAP ARHGEF10 TMEM170A
PPP1R13L OTUD7B COL1A2 CNNM3 CREBRF RILPL2 ZNF618 NUTM2F PNPLA6 IFNA6 EDA GPS2 TGFB1 MYOT ZNF394 CYTH1 RPS6KA1 ARAP2 STARD7 WWOX RILP EHD2 HIC1 PLP1 FES
HMBOX1 FBXL7 ANGPT2 SIGLEC24P LSS HDAC1 TRAK2 KCTD18 TRIM56 DUSP16 MT-ND2 SGF29 FLT3LG CYP2J2 FMO5 BNC2 PCOLCE RP9 ST3GAL2 PRKX DVL1 MAX RAF1 MT-CYB CBX5
CIZ1 RASL12 CHPT1 DNMT1 CMTM6 MEMO1 IFNA14 SLC38A11 ARHGEF19 ANGPT1 LRATD2 DDX39A SPOPL PLEC RASA4B ZNF513 AKT1 CPM ATP2A3 SALL3 NCAPD2 TGFB3 PPM1B SETD2 FMNL2
OR7A10 TIGD5 TMEM216 SIX5 LENEP COL9A2 DENND2B CARD14 YES1 INPP5D FURIN ARHGEF40 MT-ND6 IFNA10 FITM1 CTNNA3 POU3F3 ESAM RBM17 PLIN5 THOC2 IFNA1 INPPL1 RASL10B MTRFR
LDHAL6B AQP5 CDK19 NKX2-2 CFHR2 PDGFRB HDAC10 NUTM2B IL15 SLC45A3 PHF2 CHRNB1 MAML1 ID3 SELENOP SLC9D1 UBTD2 PTCH1 NUTM2E PBXIP1 POLD1 LCN10 GTF2IRD2 NUTM2A SLC35E3
FAM107A TANC1 MMP14 PLPP2 CCDC85C ITIH5 MAVS PARP4 MMP2 APOBR MED13 BMP1 FTSJ3 PIK3R5 MICALL1 ZNF880 LAMB2 ZBTB42 CCDC159 NCF1B DLL1 KCNN3 DNM2 VPS54 EMX2
FGF18 MITF WDR20 TAF3 CLN3 CBX2 UFD1 PLPP1 CHRNG TRIP11 GIMAP8 PRKD3 FAM171A1 EZHIP SCAMP2 GIPR FBRSL1 BLM ANKRD13D P3H2 RHBDF1 SLC12A4 SIGIRR TSPAN11 SPACDR
TLE1

Gene set: PMC8097388-EMBR-22-e52255-s012.xlsx-Dataset EV6-Pearson Correlation Co-Efficient Between AluRNA Processing And Gene Expression Levels In MAP Patients For AD Up-Regulated Genes Dataset EV3
Study: PMC8097388
